# LIN28B (lin-28 RNA binding posttranscriptional regulator B)

Organism: Homo sapiens
Source: ChEA3, Enrichr query co-occurrence library
Content: the 300 genes that most often appear with the factor in gene lists submitted for enrichment analysis

Co-occurring genes (298):
IGF2BP1, LIN28A, AURKB, HMGA2, TRIM71, NCOA3, MYCN, FZD9, HOOK2, IGF2BP3, PXDN, ONECUT2, SOX11, EGR1, TET1, HOOK1, SALL4, LRIG1, CCND2, ELAVL2, BCL11A, GJA1, ZIC2, BHLHE40, SOX2,
RRM2, TUBB2B, PMAIP1, SEMA6A, DNMT3B, ZFHX4, LPAR1, PRTG, POPDC1, SALL1, CCN2, SERPINB8, PEG10, VCAN, KIF1A, PKN1, CHEK2, NR6A1, IGF2BP2, FIGN, PDPK1, KIF5C, LHFPL3, CCND1, CHD6,
CDK6, HMGA1, PRDM1, CDKN1A, GLDC, DLEC1, MEF2C, SFRP2, BCAT1, EPHA7, FOS, LEF1, NPTX2, SLC2A3, CADPS2, DUSP6, MEIS1, CDH2, BEND4, COCH, ZIC5, CECR2, GABRB3, IGF1R, ARID3B,
CENPF, NELL2, MEIS2, CELSR1, MYB, ADGRL2, PLAG1, IGDCC3, NEFL, DPYSL3, RUNX1T1, CNTNAP2, EFNB2, CDH19, CRABP1, ROBO2, JARID2, CRMP1, MKI67, ZIC3, SLC6A15, NEFM, CXCR4, DPYSL2, MYC,
CDC25A, KIT, PODXL, NES, VSIG2, THBS1, DDR2, PBX3, SOX4, BMP7, HELLS, SULF1, SATB2, DCLK1, CACNA1A, BIRC5, NFIB, COL1A1, CCN1, SOX9, PTPRD, DEPDC1B, TGFB2, PLK1, EPHA4,
IGFBP5, CELF2, LGALS12, EYA1, ZEB2, TOP2A, PBX1, DNMT3A, OTX2, EFNA5, LOXL2, SLIT2, FRAS1, EZH2, SEMA3A, HEY2, CCNA2, GRB10, MYBL2, E2F7, SLC7A11, SALL2, ARID3A, GNPDA1, POLR1B,
CHD7, DACH1, CAMKV, LRCH4, TWIST1, DLK1, GAP43, HHAT, FST, PTP4A3, ID1, CCNB1, KIF11, MCM10, BNC2, VAT1L, CADM1, LINGO1, DDIT4, EPCAM, SPRY4, SLC35F1, CLDN6, SFRP1, LRIG3,
CBX2, BUB1, ETV4, COL2A1, ZFHX3, NR2F1, MAP1B, KDR, ESRRG, PROX1, CDCA7, CXXC4, CXXC1, NUP210, RPRM, ITGA6, ID3, TTK, MARCKS, FADS1, GREB1, BDNF, JAG1, SOCS2, BAMBI,
WNT5A, SLC16A10, FBN2, ADM, DCX, DLGAP5, LAMA1, SYT1, PCDH17, HAS2, EBF1, SATB1, KIF14, ATF3, CA2, NRXN3, UNC5D, USP44, SMIM29, COLEC11, DTL, TINAGL1, NOVA1, GNG4, SHISA2,
PCDH8, DKK1, NR2F2, FGFR1, PCDHB16, ROBO1, COL3A1, CUX2, PDGFRA, COL1A2, ETV1, PTPRZ1, NTS, LGALSL, RORA, EYA4, TIMP3, ID2, PHF21B, TFRC, EFNA2, MEST, BCL11B, OSER1, COL5A2,
PMEL, MYH10, IGFBP2, TNIK, PROM1, POLR1G, METAP2, FANCA, CDK1, LRATD2, LRP2, VAV3, NFIA, DPYSL5, FGFR2, XK, HAPLN1, MME, NAV1, IGF1, EPHA3, PRKCB, VASH2, IQGAP2, CENPE,
SINHCAF, KITLG, SPRY2, GLI2, UBE2C, CXCL12, DSP, GPC6, PSAT1, CITED2, FZD7, COL4A1, TOX3, PKDCC, SYT13, ANLN, HDAC9, POU4F1, CRABP2, JUN, GPC3, SGK1, IGFBP3
